Therapeutic Target Database, successful target

Drugs by highest clinical status
Approved: Halofantrine (modulator); Trifluoperazine (inhibitor); Aprindine (inhibitor)
Investigative: N-Trimethyllysine (inhibitor); Calmidazolium; 2-Methyl-2-Propanol (inhibitor); Cacodylate Ion (inhibitor); MYRISTIC ACID (inhibitor); 2-Methyl-2,4-Pentanediol (inhibitor); Acetate Ion (inhibitor)

Function: Calmodulin mediates the control of a largenumber of enzymes by ca(2+). Among the enzymes to be stimulated by the calmodulin-ca(2+) complex are a number of protein kinases and phosphatases.
Class: Calmodulin-dependent secretion
Synonyms: CaM; CALM2
Gene: CALM
Target: Calmodulin (CALM)
